insulin binding
Xenopus laevis, Gene Ontology annotations

Binding to insulin, a polypeptide hormone produced by the islets of Langerhans of the pancreas in mammals, and by the homologous organs of other organisms.

Identifier: GO:0043559
Parent terms: is a protein binding; is a peptide hormone binding
Aspect: molecular function
Evidence codes: IDA direct assay; ISS sequence or structural similarity

Genes annotated directly (1):
- insr.L (insulin receptor L homeolog): enables, IDA PMID:1847619; IDA PMID:7595277; ISS
